cholesterol biosynthetic process
Homo sapiens, Harmonizome dataset GO Biological Process Annotations 2015

The chemical reactions and pathways resulting in the formation of cholesterol, cholest-5-en-3 beta-ol, the principal sterol of vertebrates and the precursor of many steroids, including bile acids and steroid hormones. (Gene Ontology, GO_0006695)

Link: http://amigo.geneontology.org/amigo/term/GO:0006695
Set type: biological process

Genes (35):
- ACAA2 (acetyl-CoA acyltransferase 2)
- APOA1 (apolipoprotein A1)
- APOA5 (apolipoprotein A5)
- CFTR (CF transmembrane conductance regulator)
- CNBP (CCHC-type zinc finger nucleic acid binding protein)
- CYB5R3 (cytochrome b5 reductase 3)
- CYP51A1 (cytochrome P450 family 51 subfamily A member 1)
- DHCR24 (24-dehydrocholesterol reductase)
- DHCR7 (7-dehydrocholesterol reductase)
- EBP (EBP cholestenol delta-isomerase)
- FDFT1 (farnesyl-diphosphate farnesyltransferase 1)
- FDPS (farnesyl diphosphate synthase)
- G6PD (glucose-6-phosphate dehydrogenase)
- GGPS1 (geranylgeranyl diphosphate synthase 1)
- HMGCR (3-hydroxy-3-methylglutaryl-CoA reductase)
- HMGCS1 (3-hydroxy-3-methylglutaryl-CoA synthase 1)
- HMGCS2 (3-hydroxy-3-methylglutaryl-CoA synthase 2)
- HSD17B7 (hydroxysteroid 17-beta dehydrogenase 7)
- IDI1 (isopentenyl-diphosphate delta isomerase 1)
- IDI2 (isopentenyl-diphosphate delta isomerase 2)
- INSIG1 (insulin induced gene 1)
- INSIG2 (insulin induced gene 2)
- LBR (lamin B receptor)
- LSS (lanosterol synthase)
- MSMO1 (methylsterol monooxygenase 1)
- MVD (mevalonate diphosphate decarboxylase)
- MVK (mevalonate kinase)
- NPC1L1 (NPC1 like intracellular cholesterol transporter 1)
- NSDHL (NAD(P) dependent 3-beta-hydroxysteroid dehydrogenase NSDHL)
- PMVK (phosphomevalonate kinase)
- PRKAA1 (protein kinase AMP-activated catalytic subunit alpha 1)
- PRKAA2 (protein kinase AMP-activated catalytic subunit alpha 2)
- SC5D (sterol-C5-desaturase)
- SQLE (squalene epoxidase)
- TM7SF2 (transmembrane 7 superfamily member 2)
